oxidoreductase activity, acting on peroxide as acceptor
Gallus gallus, Gene Ontology annotations

Catalysis of an oxidation-reduction (redox) reaction in which the peroxide group acts as a hydrogen or electron acceptor.

Identifier: GO:0016684
Parent terms: is a oxidoreductase activity
Child terms with annotated genes: peroxidase activity (32)
Aspect: molecular function
Evidence codes: IBA biological aspect of ancestor; IEA electronic annotation

Genes annotated directly (3):
- CAT (catalase): enables, IEA
- PARK7 (Parkinsonism associated deglycase): enables, IBA; IEA
- PXDN (peroxidasin): enables, IEA

Genes annotated directly: enables, IBA (4):
- SESN2 (sestrin 2)
- SESN1 (sestrin 1)
- SESN3 (sestrin 3)
- SESN4 (sestrin 4)

Further genes annotated to more specific terms (28):
CLIC2, CP, DUOX1, EPX, GPX1, GPX2, GPX3, GPX4, GPX7, GPX8, GSTA3, GSTK1, HEPH, LPO, LTC4S, MB, MGST1, MGST2, MGST3, PCMTD2, PRDX1, PRDX3, PRDX4, PRDX6, PTGS1,
PTGS2, TPO, TXNRD1
